ZSCAN4 (zinc finger and SCAN domain containing 4)
Homo sapiens, ChIP-Atlas target genes

Method: ChIP-seq peaks within 1 kb of the transcription start site, averaged over public experiments; at most 1,000 genes are listed

Genes ranked by mean peak score (1000):
SOX8, LMF1, RNASET2, STAT6, ALDH3A1, GPR137, CASC3, SPDYE14, SPDYE10, TSHZ2, WASF2, ARHGAP28, DYNLT2B, ANP32E, NTNG2, HPCAL1, ZNF790, MAP4, NDUFA2, IK, PIGQ, SCARA5, BTN3A2, PAICS, TRIM62,
ADAR, GDF5, RBFOX2, SEMA6D, COLGALT2, CABIN1, TSC22D4, BCL9, EPHA4, SMN2, SMN1, PCSK1N, DENND2A, RNF220, TMEM248, TGM2, RASA3, FAM20C, CRACR2A, ECE1, PRRT4, FEZ1, ADAMTSL2, NSD3, SLC2A12,
RELT, C1orf21, PTPRU, NFIX, LRFN1, RASGRF1, KCTD15, SMAP2, ONECUT1, GID4, ATPAF2, RIMBP3, CDC42EP4, ERAP1, TLE3, KLHL32, TRAF3IP2, PPM1L, SLCO2A1, PREX2, ACY3, TMEM204, KCNH2, SRFBP1, WNT9B,
GFRA1, FSCN3, CELF6, RHOBTB1, CIMIP5, OBSL1, INHA, HERC1, SPSB1, PRSS8, TXLNB, SLC44A5, ST8SIA1, FOXP2, NOG, CHUK, EPB41L3, CCN1, TMEM177, SYN2, MTFR1L, RHOC, TMCC2, KCNJ5, DIXDC1,
SPTSSA, NRSN2, MMP16, PRR19, PAFAH1B3, ATP1A3, MECOM, CHRFAM7A, CDC37, RASGRP3, ZNF71, ZNF827, IGDCC4, NFIB, PFKFB4, CACNG4, SYT14, FAM117A, WDTC1, CDC14A, HIP1, FABP6, GCDH, MTAP, ETV4,
GPR85, EPHX4, TDRD15, RASGRF2, ARHGAP24, ASXL3, BTN3A3, FBXO11, CMTM3, PSD, MSRB2, TPR, ODR4, SEC14L5, FRAS1, AIG1, CEP85L, PPARGC1A, ZNF780B, GHR, C16orf89, DENND4B, SFMBT2, CTDSPL, PRDM6,
CCDC171, FREM1, CHD4, DISC1, PLPPR1, FCHSD2, ZNF331, PHKA1, CXCL2, MAB21L3, PLEKHO2, ZNF860, OSBPL10, SOX5, SLC16A9, RAD52, PKIA, RNF217, C8orf74, ONECUT2, ANP32A, RABGAP1L, JCAD, CNPY1, FAT4,
SLCO5A1, NPEPL1, YJU2, RPL26, TMEM98, KCNJ12, BAG6, ZNF571, ZNF540, ELFN2, ANXA2, SGCA, LRFN2, RIMBP3C, RIMBP3B, ASGR2, RYR3, WNT10B, PRKCE, TMEM263, ZFHX3, TNIK, LEF1, H2BC26, H2AC25,
ADGRE5, AMOTL2, CASP7, HMOX1, COQ8B, LIMD1, UST, ZNF780A, ARK2C, RNF150, DUSP10, SLC35A2, EPB41L1, FBXL17, WSCD1, SLC6A9, TRPA1, SEPTIN5, CD300C, ZCCHC24, KCNIP1, MGRN1, PAX3, BOC, LCNL1,
BCL11B, OPN4, RPAP3, TUBA1A, NOMO3, NOMO1, BIRC3, DHRS7C, C11orf96, KCND3, LCK, ACBD5, MYCBP2, HES1, ZNF362, BMP3, EPHA10, KLC3, PANK1, ADRA1A, SCUBE1, TFAP4, DLGAP3, SERINC2, DAB2,
NLGN1, DPF1, SLC6A6, STON2, GPR88, PAN3, FAT3, TGFB2, ZDHHC3, EXOSC7, UBE2K, PLCXD2, CSF1, DPYSL3, CYB5R3, PACSIN2, BCL7A, LGR6, BHLHE41, ZNF391, BBS12, TENM4, MAGI2, PTPRD, SPRED1,
COL5A3, DGKI, FOXS1, ARID5B, GALNT14, CCSER1, JAK1, MTMR12, PIK3C2B, SRGAP3, VANGL1, KIF5B, ATP6V0A2, SLC8A2, LTBP4, GNAQ, APOLD1, NTF3, MAP3K13, CSDC2, LMO2, SSTR2, PRKG1, VEZF1, HDDC2,
LHX9, CLIC1, IKZF4, PDE4A, NDRG1, FRMD4A, POU4F1, PRMT8, GRB10, CCDC66, CTF1, HAS2, KCNQ5, SLC6A8, SHISA5, PTCH1, ADAMTS10, IL2RB, TGFB3, ZNF432, UNC93B1, SP5, ADGRE2, RHOBTB2, POU3F3,
NECAP1, IRF2, EPHX2, CSRNP1, SLC12A5, NPR3, KGD4, THAP10, LRRC49, MAF, CCZ1, NBL1, CPEB4, ITPRIP, CCN5, KIAA0319, DLX3, PGRMC1, CTTNBP2, R3HDM2, ZNF84, VWA5B1, KIRREL1, FGFR4, ARAP3,
B3GAT1, MRPL1, ZNF529, ZNF382, RARG, CDYL2, RLN2, SKAP2, TMEM271, ELOVL2, RBSN, SKP1, GGA2, PAQR9, AMIGO1, PHF12, RAB5B, RARB, PREP, DIAPH3, ZNF740, CSAD, SIX1, UBE2QL1, ZKSCAN3,
KSR2, CLASP2, MS4A10, SCN5A, NR2F6, RAET1E, SLIT1, SORCS1, NHSL3, PHF1, HNRNPU, ZDHHC9, FGD3, ARHGEF15, INSYN2B, TFDP1, RAP1GAP, DGKG, TPM4, DTNA, ZNF582, C1QL4, NR2F1, NDNF, BBC3,
ZNRF3, CNOT6L, STRN, MARCKS, ADAMTS19, MEIS2, PFKFB3, NTRK2, RNF24, ARHGAP12, ZSWIM2, NFKB1, TTC9, DYRK1A, CRMP1, GGT5, CLMN, SPG21, SEMA4F, SH3GL3, GAL3ST4, HDAC7, MAP3K12, IL11RA, RAPGEF2,
B4GALT2, HS3ST3B1, RAB27B, AXL, MATR3, ACTR6, TTC36, TMEM25, AGAP3, TBXAS1, HIPK2, LINC02907, MGLL, ELAVL2, ZNF546, ALOX12B, LRRC7, TBC1D14, BCL2, CD300A, CAPN5, PIK3R3, MTOR, SOX4, DNAJC14,
DDR2, MAP3K2, ARRB1, NEK6, HOXA3, KLHL23, SLC8A1, RNPC3, CCNY, IGSF21, ZFPM2, GOLIM4, SRRD, HPS4, BMP1, RD3, WNT5A, NOS1, PTK2, ETV3, SEMA3G, UTS2B, CCDC50, MEF2C, PPP3R1,
KLF12, LRFN3, PRKCB, NME2, PCDH1, MICAL2, SHKBP1, KISS1, SPMIP5, CACNG3, PLIN3, C2CD5, CEP192, CA12, RAB40B, MAPT, KCNK1, CAV2, BRINP2, L3MBTL2, CPVL, CHN2, DCDC2, PDE1B, ZNF140,
FOXF1, TNFAIP8, NES, ABCC12, RNF128, DGKA, RUFY3, TSHZ1, CD276, EXOC7, GBA1, NOMO2, SOX13, ZNF566, PLCB4, LRRC27, HIVEP1, LURAP1, CDKN2A, MACO1, KIAA1958, EVI5L, HSDL2-AS1, KLF7, GALNT9,
PGM5, ANK3, MAEL, ILDR2, DUSP26, SPOP, SLC1A6, CSMD2, BRWD1, ZNF233, NRN1, TMEM100, ZNF567, ZNF461, GOLGA6L6, GRM4, NR4A1, ARAP1, RORC, PEBP1, CLDN1, CDKL5, IL17F, ZNF277, DOCK4,
ATN1, MAD2L1BP, GTPBP2, CPED1, HMGA2, NOTCH2NLC, EIF4E3, LRRC71, LUZP1, SSC4D, PTPRZ1, SLC35A3, HAPLN1, UBR2, SLITRK5, CCN3, EMP2, TMEM182, SLC67A2, SIGIRR, PURA, CCDC22, RUNDC3B, VSTM2L, OVGP1,
VGLL4, DENND2B, ATXN1, PSME3, PSIP1, GABBR1, SAMD14, GREM2, ITGA8, RAP1GAP2, OTUD7B, WDR53, FUBP1, FBXO45, DNAJB4, SYT8, USB1, VSIR, RBM22, NDUFS3, KBTBD4, SMAD7, LZTS1, SAMD13, CREB3L2,
SLC45A3, KMT5C, KMT2D, PLAAT1, H2AC15, CGREF1, PIBF1, DIS3, PAX1, ERFL, ACVR1C, SNX12, PLA2G4A, TSLIG1, RBBP4, MTF2, SPAST, HERC3, FAM151B, UPRT, PRPF19, LOC102723623, GOLGA6L1, OSBPL9, NOTCH2NLA,
NDUFS7, SCRN1, PIP4K2A, PAX6, PLA2G10, SOX9, FAM124A, ZNF471, RBMS1, PRKCD, PLPPR2, PCGF2, RAB7B, ZNF260, CERS6, HOXB13, ITGB3BP, EFCAB7, RBM26, SLC16A7, MINAR1, ADGRG7, TXNL4A, RBFA, SLC36A4,
MTURN, ATP2B4, RIMBP2, NOTCH2, IL10RA, NPIPB6, ARSA, GRIA2, KIF11, CLCNKB, PPP2R2A, NFIA, NOTCH2NLB, METTL16, TCF7L1, NHSL1, ZNF345, ADRB2, ADAM10, ZBBX, IL1RAPL1, MEF2A, MAML3, ADGRL3, RGS16,
ZNF829, ZNF568, TNK2, NCR3, RBM20, CCDC92B, ZNF302, RAMP3, PEF1, POLR2J3, TRIB1, BLOC1S2, DOC2A, EIF4G1, KCNK9, ZNF595, ZMPSTE24, DAAM1, SLC6A15, BMF, RICTOR, POU4F2, GALNT18, SCRT2, CYTH1,
APOD, RUNX1, PDGFB, ABTB3, LMBR1L, NFIC, EIF2AK3, CXXC4, INIP, KRT85, GRID1, TAOK3, PCSK5, GXYLT1, CCDC170, ZSCAN22, ATP6V1G1, XPO1, SHROOM2, BICC1, TAC4, HNRNPH3, CHRNA2, SLC7A3, TSLIG3C,
CYSLTR2, TOP2B, SIRT6, ANKRD24, STX16, PWWP3A, MGST2, EPHB1, TRIM7, NUF2, NOD2, TRIM52, RHOB, TINAGL1, RBBP5, NME1-NME2, NME1, CPNE5, NOVA2, HMX1, DLG4, CECR2, PLEKHG2, SLC24A1, INTS14,
REXO4, GRAMD1A, RTBDN, MYL12B, IFNLR1, BCORL1, FAM171B, TSKU, SSH2, COQ3, RASA1, RYR2, KDM5C, DMTN, PLCH1, HOXD3, G0S2, DHRS3, C3orf52, HAGH, FAHD1, AARS2, GABPB2, ZNF383, TMEM242,
KIAA1217, CREBBP, ZNF608, TBX2, TMEM41A, STMN4, SRSF11, LRRC40, SUPT7L, SLC4A1AP, ABI3BP, COL6A2, TRIP4, JRK, TRAF3, SLC48A1, HIP1R, ZFP30, ARL6, TRHDE, STXBP5L, COL6A1, NR4A3, EGR2, ATG16L1,
TLDC2, ARHGAP6, GPC6, MXI1, ZNF527, S1PR2, PPP1R12C, BCL2L13, SF3A3, MCRS1, NPIPB9, C14orf119, ACIN1, MAN2C1, HAUS4, ZNF688, GUK1, ST8SIA4, SLC1A3, LACTB, AURKAIP1, TMEM255A, STK40, CEACAM4, RIMS1,
PIM2, PFKL, MID2, DCAF1, CUL9, ZSCAN25, EFCAB5, NOP16, HIGD2A, AJUBA, TUBB2A, CUX2, VANGL2, TTC28, UBE3B, EIF3C, ZHX3, NFE2L1, EMID1, ARHGEF35, TMEM187, FAM117B, SSBP4, RBM42, VAC14,
HACD1, WEE2, PUS7L, PLK5, IRAK4, HIVEP2, CYB5R4, WSCD2, NHERF2, TRIB3, CSF2RB, BACH2, UPB1, SST, GPR173, ZBTB45, SCN9A, PPP1R9A, PCNX2, LOC100132202, CLEC16A, ZNF583, POLR2H, KAAG1, GCH1,
CCAR2, PAK3, PAK5, EIF2D, DBX2, ATP8A2, VPS33A, CD59, STX18, SMG8, SSC5D, SNX32, CDK12, RSPH4A, IZUMO1, HSPE1-MOB4, HSPE1, HSPD1, ACOT2, ZNF628, PAFAH2, RTTN, DTX4, SPRING1, RNFT2,
SPOUT1, ZNF440, LRP6, ZBTB44, LYPD4, SH3KBP1, FAM168A, DDX3X, SSBP1, NR2F2, FNIP2, CHD3, ATP11A, CZIB, CLTC, WDR45B, NFYC, EID2B, DHRS13, TYRO3, NXT2, INTS2, SMG7, ZNF227, PAXBP1,
MAX, LIMS1, FGFR2, ARFGEF2, ZKSCAN2, PRR7, MAPK15, CD5, SELENBP1, FOXQ1, TRIM2, TMEM151A, RPL37, SLC7A2, ADPRHL1, PDE4DIP, IQGAP2, ANK2, ZNF839, HPCA, HADHB, HADHA, DSTYK, VOPP1, MRTFB,
ZNF536, PAPLN, KCTD9, GTF3C5, CDCA2, ATXN7L2, UBC, SLC7A10, KCNQ3, HAUS5, SLC15A1, DCAF10, CFAP298-TCP10L, CFAP298, SP8, ZNF850, RBM28, LARS1, SPAG9, PHIP, GTF2H2C_2, GTF2H2, CALCRL, AP3S2, TMEM117,
PCID2, CUL4A, SLC25A53, FN1, MADD, PODXL2, DRG2, TRPC4, CCDC97, RPS12, MED23, LAMP1, C8B, ANGPT4, STAT3, HEXA, ZNF793, TOP3B, NOL4, TIAM2, PRKAR1A, CABP1, GNAL, C8orf34, PJA1
